Gene set: UP regulated genes CTRL vs MIX LifeGlow
Species: Homo sapiens
Database: Enrichr library Enrichr Users Contributed Lists 2020
Set type: gene lists contributed by users
Resource: https://maayanlab.cloud/Enrichr

Genes (101):
- MIR214 (microRNA 214)
- USP17L22 (ubiquitin specific peptidase 17 like family member 22)
- TAF1D (TATA-box binding protein associated factor, RNA polymerase I subunit D)
- TUBB2A (tubulin beta 2A class IIa)
- ADRA2A (adrenoceptor alpha 2A)
- USP17L7 (ubiquitin specific peptidase 17 like family member 7)
- HES1 (hes family bHLH transcription factor 1)
- CAPRIN2 (caprin family member 2)
- USP17L2 (ubiquitin specific peptidase 17 like family member 2)
- MIR27B (microRNA 27b)
- SRGAP2 (SLIT-ROBO Rho GTPase activating protein 2)
- ANKRD10 (ankyrin repeat domain 10)
- USP17L26 (ubiquitin specific peptidase 17 like family member 26)
- DMTF1 (cyclin D binding myb like transcription factor 1)
- RPS2 (ribosomal protein S2)
- PNISR (PNN interacting serine and arginine rich protein)
- LUC7L (LUC7 like)
- USP17L4 (ubiquitin specific peptidase 17 like family member 4)
- MIR23A (microRNA 23a)
- HNRNPU (heterogeneous nuclear ribonucleoprotein U)
- USP17L6P (ubiquitin specific peptidase 17 like family member 6, pseudogene)
- MIR365A (microRNA 365a)
- MIR23B (microRNA 23b)
- USP17L29 (ubiquitin specific peptidase 17 like family member 29)
- USP17L25 (ubiquitin specific peptidase 17 like family member 25)
- ABLIM1 (actin binding LIM protein 1)
- USP17L13 (ubiquitin specific peptidase 17 like family member 13)
- RPL4 (ribosomal protein L4)
- ID4 (inhibitor of DNA binding 4)
- UBC (ubiquitin C)
- USP17L28 (ubiquitin specific peptidase 17 like family member 28)
- USP17L20 (ubiquitin specific peptidase 17 like family member 20)
- USP17L5 (ubiquitin specific peptidase 17 like family member 5)
- USP17L18 (ubiquitin specific peptidase 17 like family member 18)
- SLC25A27 (solute carrier family 25 member 27)
- PCBP2 (poly(rC) binding protein 2)
- ID1 (inhibitor of DNA binding 1)
- MIR27A (microRNA 27a)
- TUBA1A (tubulin alpha 1a)
- MAP3K8 (mitogen-activated protein kinase kinase kinase 8)
- NEAT1 (nuclear paraspeckle assembly transcript 1)
- LUC7L3 (LUC7 like 3 pre-mRNA splicing factor)
- USP17L11 (ubiquitin specific peptidase 17 like family member 11)
- GABRE (gamma-aminobutyric acid type A receptor subunit epsilon)
- DDX5 (DEAD-box helicase 5)
- RPL17 (ribosomal protein L17)
- MIR24-2 (microRNA 24-2)
- TWIST1 (twist family bHLH transcription factor 1)
- HAPLN3 (hyaluronan and proteoglycan link protein 3)
- FTH1 (ferritin heavy chain 1)
- USP17L1 (ubiquitin specific peptidase 17 like family member 1)
- CCDC14 (coiled-coil domain containing 14)
- NFKBIZ (NFKB inhibitor zeta)
- HNRNPA1 (heterogeneous nuclear ribonucleoprotein A1)
- EIF4A1 (eukaryotic translation initiation factor 4A1)
- VMP1 (vacuole membrane protein 1)
- USP17L30 (ubiquitin specific peptidase 17 like family member 30)
- HNRNPA1L3 (heterogeneous nuclear ribonucleoprotein A1 like 3)
- USP17L17 (ubiquitin specific peptidase 17 like family member 17)
- RPS27A (ribosomal protein S27a)
- ZFP36 (ZFP36 zinc finger CCCH-type)
- CCNL1 (cyclin L1)
- USP17L21 (ubiquitin specific peptidase 17 like family member 21)
- LENG8 (leukocyte receptor cluster member 8)
- NOG (noggin)
- NABP1 (nucleic acid binding protein 1)
- USP17L3 (ubiquitin specific peptidase 17 like family member 3)
- SLC7A11 (solute carrier family 7 member 11)
- USP17L12 (ubiquitin specific peptidase 17 like family member 12)
- USP17L10 (ubiquitin specific peptidase 17 like family member 10)
- NR4A2 (nuclear receptor subfamily 4 group A member 2)
- USP17L24 (ubiquitin specific peptidase 17 like family member 24)
- XIST (X inactive specific transcript)
- USP17L15 (ubiquitin specific peptidase 17 like family member 15)
- MIR221 (microRNA 221)
- SRSF7 (serine and arginine rich splicing factor 7)
- USP17L19 (ubiquitin specific peptidase 17 like family member 19)
- RPL21 (ribosomal protein L21)
- CLK1 (CDC like kinase 1)
- RPL23 (ribosomal protein L23)
- ENTPD4 (ectonucleoside triphosphate diphosphohydrolase 4)
- MIR199A2 (microRNA 199a-2)
- DDIT3 (DNA damage inducible transcript 3)
- USP17L8 (ubiquitin specific peptidase 17 like family member 8)
- USP17L27 (ubiquitin specific peptidase 17 like family member 27)
- MT-ND6 (mitochondrially encoded NADH dehydrogenase 6)
- NR4A1 (nuclear receptor subfamily 4 group A member 1)
- EEF2 (eukaryotic translation elongation factor 2)
- ID3 (inhibitor of DNA binding 3)
- NAIP (NLR family apoptosis inhibitory protein)
- FOSB (FosB proto-oncogene, AP-1 transcription factor subunit)
- SRSF5 (serine and arginine rich splicing factor 5)
- LCAT (lecithin-cholesterol acyltransferase)
- ACAN (aggrecan)
- FOS (Fos proto-oncogene, AP-1 transcription factor subunit)
- SAT1 (spermidine/spermine N1-acetyltransferase 1)
- MIR590 (microRNA 590)
- HNRNPA1L2 (heterogeneous nuclear ribonucleoprotein A1 like 2)
- RSRP1 (arginine and serine rich protein 1)
- PPIL3 (peptidylprolyl isomerase like 3)
- EGR1 (early growth response 1)
